frontonasal dysplasia 2
Drosophila melanogaster, Alliance of Genome Resources disease annotations

A frontonasal dysplasia that has material basis in homozygous mutation in the ALX4 gene on chromosome 11p11.

Identifier: DOID:0081046
Synonyms: FND2; FRONTONASAL DYSPLASIA WITH ALOPECIA AND GENITAL ANOMALY
Parent terms: is a autosomal recessive disease; is a frontonasal dysplasia; is a cryptorchidism; is a craniosynostosis; is a Hypertelorism; is a alopecia
Evidence codes: IEA electronic annotation

Associated genes (2):
- hbn (homeobrain): implicated via orthology, IEA based on ALX4 (Hsa)
- Pph13 (PvuII-PstI homology 13): implicated via orthology, IEA based on ALX4 (Hsa)
